GO term: mitotic spindle
Species: Candida tropicalis MYA-3404
Database: Gene Ontology annotations
Description: A spindle that forms as part of mitosis. Mitotic and meiotic spindles contain distinctive complements of proteins associated with microtubules.
Identifier: GO:0072686
Parent terms: is a spindle
Child terms with annotated genes: mitotic spindle midzone (1); mitotic spindle microtubule (1)
Aspect: cellular component
Evidence codes: IEA electronic annotation

Genes annotated directly (1):
- CDC15 (serine/threonine protein kinase): located in, IEA

Further genes annotated to more specific terms (2):
KIP1 KIP3
